Gene set: nuclear DNA-directed RNA polymerase complex (GO:0055029)
Species: Caenorhabditis elegans
Database: WormEnrichr library GO Cellular Component 2018
Set type: genes annotated to a Gene Ontology cellular component

Genes (35):
- ama-1 (DNA-directed RNA polymerase II subunit RPB1)
- div-1 (DNA polymerase alpha subunit B)
- F10E9.4 (uncharacterized protein)
- fcp-1 (RNA polymerase II subunit A C-terminal domain phosphatase)
- let-611 (DNA-directed RNA polymerase III subunit RPC3)
- M106.7 (DNA-directed RNA polymerase III subunit RPC9)
- pola-1 (DNA polymerase)
- pri-1 (DNA primase small subunit)
- pri-2 (DNA primase large subunit)
- rpac-19 (putative DNA-directed RNA polymerases I and III subunit RPAC2)
- rpac-40 (DNA-directed RNA polymerases I and III subunit RPAC1)
- rpb-10 (DNA-directed RNA polymerases I, II, and III subunit RPABC5)
- rpb-11 (putative DNA-directed RNA polymerase II subunit RPB11)
- rpb-12 (DNA-directed RNA polymerases I, II, and III subunit RPABC4)
- rpb-2 (DNA-directed RNA polymerase II subunit RPB2)
- rpb-3 (DNA-directed RNA polymerase RpoA/D/Rpb3-type domain-containing protein)
- rpb-4 (RNA polymerase Rpb4/RPC9 core domain-containing protein)
- rpb-5 (DNA-directed RNA polymerases I, II, and III subunit RPABC1)
- rpb-6 (putative DNA-directed RNA polymerases I, II, and III subunit RPABC2)
- rpb-7 (DNA-directed RNA polymerase II subunit RPB7)
- rpb-8 (putative DNA-directed RNA polymerases I, II, and III subunit RPABC3)
- rpb-9 (DNA-directed RNA polymerase II subunit rpb-9)
- rpc-1 (DNA-directed RNA polymerase subunit)
- rpc-11 (DNA-directed RNA polymerase subunit;TFIIS-type domain-containing protein)
- rpc-2 (DNA-directed RNA polymerase subunit beta)
- rpc-25 (DNA-directed RNA polymerase III subunit RPC8)
- rpoa-1 (DNA-directed RNA polymerase I subunit RPA1;DNA-directed RNA polymerase subunit)
- rpoa-12 (DNA-directed RNA polymerase subunit)
- rpoa-2 (DNA-directed RNA polymerase I subunit RPA2 homolog)
- rpoa-49 (RNA polymerase I associated factor, A49-like protein)
- T24C4.5 (DNA primase)
- uri-1 (Unconventional prefoldin RPB5 interactor)
- W06E11.1 (RNB domain-containing protein)
- W09C3.4 (putative DNA-directed RNA polymerase III subunit RPC6)
- Y47G6A.9 (DNA-directed RNA polymerase III subunit)
